Organism: Aspergillus nidulans FGSC A4
Source: Gene Ontology annotations
Aspect: molecular function
Evidence codes: IEA electronic annotation

Genes annotated directly (1):
- ANIA_06555 (putative hydrolase, alpha/beta fold family): enables, IEA

Further genes annotated to more specific terms (3):
- ANIA_02834 (rhamnogalacturonan acetylesterase)
- AN2528
- ANIA_10277 (putative alpha-L-rhamnosidase B)

GO term: short-chain carboxylesterase activity
Catalysis of the reaction: a carboxylic ester + H2O = an alcohol + a carboxylic anion, where the carboxylic chain has 8 or fewer carbon atoms.
Identifier: GO:0034338
Parent terms: is a carboxylic ester hydrolase activity
Child terms with annotated genes: acetylesterase activity (4)
